Organism: Schizosaccharomyces pombe
Source: Gene Ontology annotations
Aspect: biological process
Evidence codes: IMP mutant phenotype

Genes annotated directly (1):
- vht1 (plasma membrane vitamin H transmembrane transporter Vht1): involved in, IMP PMID:12557275

GO term: dethiobiotin import across plasma membrane
The directed movement of dethiobiotin from outside of a cell, across the plasma membrane and into the cytosol.
Identifier: GO:1905136
Synonyms: dethiobiotin import into cell
Parent terms: is a monocarboxylic acid transport; is a nitrogen compound transport; is a import across plasma membrane; is a carboxylic acid transmembrane transport
